Pathway: Calvin-Benson Cycle
Species: Rattus norvegicus
Database: PathWhiz, Enrichment Map gene sets
Identifier: PW012957
Note: members projected from human orthologs

Genes (3):
Tpi1l2 Rpe Rpia
